GO term: intraciliary transport involved in cilium assembly
Species: Gallus gallus
Database: Gene Ontology annotations
Description: The bidirectional movement of large protein complexes along microtubules within a cilium that contributes to cilium assembly.
Identifier: GO:0035735
Parent terms: is a intraciliary transport; part of cilium assembly
Aspect: biological process
Evidence codes: IBA biological aspect of ancestor; IEA electronic annotation; ISS sequence or structural similarity

Genes annotated directly (6):
- DYNC2LI1 (dynein cytoplasmic 2 light intermediate chain 1): involved in, IEA
- CEP131 (centrosomal protein 131): involved in, IEA; IBA
- SSX2IP (SSX family member 2 interacting protein): involved in, IBA; IEA
- PCM1 (pericentriolar material 1): involved in, IEA; ISS
- IFT74 (intraflagellar transport 74): involved in, IBA; IEA
- IFT81 (intraflagellar transport 81): involved in, IEA
